Organism: Mus musculus
Source: Gene Ontology annotations
Aspect: biological process
Evidence codes: IMP mutant phenotype; ISO sequence orthology

Genes annotated directly (2):
- Hoxa1 (homeobox A1): involved in, ISO
- Opn4 (opsin 4 (melanopsin)): involved in, IMP PMID:26392540

GO term: optokinetic behavior
The behavior of an organism pertaining to movement of the eyes and of objects in the visual field, as in nystagmus.
Identifier: GO:0007634
Synonyms: optokinetic behaviour
Parent terms: is a visual behavior
